Compound: CLOCORTOLONE PIVALATE
Species: Homo sapiens
Database: Probes & Drugs

Targets (4):
- ADORA3 (adenosine A3 receptor): biochemical pActivity 5.26
- AR (androgen receptor): biochemical pActivity 7.08
- NR3C1 (nuclear receptor subfamily 3 group C member 1): agonist; drug target
- PGR (progesterone receptor): biochemical pActivity 7.93
